Structure: presumptive atrioventricular canal
Species: Danio rerio
Database: Alliance of Genome Resources curated wild-type expression
Description: Portion of tissue that is part of the heart tube and will become the atrioventricular canal.
Identifier: ZFA:0001723
Parent terms: is a anatomical entity; is a portion of tissue; part of heart tube
Aspect: zebrafish anatomy

Genes expressed here (6):
- bmp4 (bone morphogenetic protein 4): (Pharyngula:Prim-25, RNA in situ) PMID:23441045; (Pharyngula:Prim-25, RNA in situ) PMID:19757379
- crip2 (cysteine rich protein 2): (Pharyngula:Prim-25, RNA in situ) PMID:24823359
- foxn4 (forkhead box N4): (Pharyngula:Prim-25, RNA in situ) PMID:18347092
- megf6a (multiple EGF-like-domains 6a): (Pharyngula:Prim-25, RNA in situ) PMID:33026655
- trpv4 (transient receptor potential cation channel, subfamily V, member 4): (Pharyngula:Prim-25, RNA in situ) PMID:35245444
- vcana (versican a): (Pharyngula:Prim-25, RNA in situ) PMID:23441045
